GO Cellular Component 2026
Organism: Homo sapiens
Source: Enrichr
Each entry lists genes annotated to a Gene Ontology cellular component.

Deuterosome (GO:0098536): CCDC78, CDC20B, CEP152, DEUP1, PLK4, SASS6
Cell Cortex Region (GO:0099738): DCTN1, GPSM2, INSC, MYO5B, NUMA1, SAPCD2, TCHP
Oligosaccharyltransferase Complex B (GO:0160227): DAD1, DDOST, MAGT1, OST4, RPN1, RPN2, STT3B, TMEM258
Cytoplasmic Lattice (GO:0140095): KHDC3L, NLRP5, OOEP, PADI6, TLE6
Uniplex Complex (GO:1990246): MCU, MCUB, MICU1, MICU2, MICU3, SMDT1
Chromaffin Granule (GO:0042583): ANXA7, CHGA, CTSL, CYB561, SLC17A9, SRI
H3 Histone Acetyltransferase Complex (GO:0070775): BRD1, BRPF1, BRPF3, ING5, KAT6A, KAT6B, MEAF6
Dystroglycan Complex (GO:0016011): DAG1, SGCA, SGCB, SGCD, SGCE, SGCG, SGCZ
Alpha DNA Polymerase:Primase Complex (GO:0005658): MCM3, POLA1, POLA2, PRIM1, PRIM2
MOZ/MORF Histone Acetyltransferase Complex (GO:0070776): BRD1, BRPF1, BRPF3, ING5, KAT6A, KAT6B, MEAF6
Phosphatidylinositol 3-Kinase Complex, Class III (GO:0035032): ATG14, BECN1, BECN2, NRBF2, PIK3C3, PIK3R4
Shelterin Complex (GO:0070187): ACD, POT1, TERB1, TERF1, TERF2, TERF2IP, TINF2
Acetyltransferase Complex (GO:1902493): DLAT, DLD, PDHA1, PDHA2, PDHB, PDHX, PDK2
Postsynaptic Specialization, Intracellular Component (GO:0099091): DLG4, NSF, PRR7, PTEN, TANC1, USP6
Phosphatidylinositol 3-Kinase Complex, Class I (GO:0097651): PIK3CA, PIK3CG, PIK3R1, PIK3R2, PIK3R3, PIK3R5, PIK3R6
Phosphatidylinositol 3-Kinase Complex, Class IA (GO:0005943): PIK3CA, PIK3CG, PIK3R1, PIK3R2, PIK3R3
Chicken-wire-like Collagen Network (GO:0140154): COL4A1, COL4A2, COL4A3, COL4A4, COL4A5, COL4A6
PiP-body (GO:0071547): DDX4, MAEL, PIWIL4, TDRD9, TDRKH
Inhibitory Synapse (GO:0060077): DTNB, IGSF21, LHFPL4, NLGN2, NLGN3, NLGN4X, NLGN4Y, SYT11
Chromocenter (GO:0010369): FMR1, MBD5, MBD6, SALL1, SOX30, TINF2
Postsynaptic Density, Intracellular Component (GO:0099092): DLG4, PRR7, PTEN, TANC1, USP6
Hrd1p Ubiquitin Ligase Complex (GO:0000836): FAM8A1, HERPUD1, OS9, SEL1L, SYVN1, UBE2J1
PTW/PP1 Phosphatase Complex (GO:0072357): PPP1CA, PPP1CB, PPP1CC, PPP1R10, PPP1R12A, PRR3, TOX4, WDR82
Box C/D RNP Complex (GO:0170049): FBL, FBLL1, NOP56, NOP58, RRP9, SNU13
Spherical High-Density Lipoprotein Particle (GO:0034366): APOA1, APOA2, APOC2, APOC3, APOM, CLU, HPR, PON1
U6 snRNP (GO:0005688): DDX39B, LSM2, LSM3, LSM4, LSM5, LSM6, LSM7, LSM8
RISC-loading Complex (GO:0070578): AGO1, AGO2, AGO3, AGO4, DHX9, DICER1, PRKRA, TARBP2
Meiotic Spindle (GO:0072687): FBXO5, HSPA2, SHCBP1L, SIRT2, TUBB8
Box C/D Methylation Guide snoRNP Complex (GO:0031428): FBL, FBLL1, NOP56, NOP58, RRP9, SNU13
Sex Chromosome (GO:0000803): HNRNPU, MACROH2A1, PCGF3, PCGF5, SMC5, SMC6
SUMO Ligase Complex (GO:0106068): EID3, NSMCE1, NSMCE2, NSMCE3, NSMCE4A, SMC5, SMC6, SUMO4
Weibel-Palade Body (GO:0033093): APOLD1, CRACR2A, ECE1, UNC13D, VWF
Sarcoplasmic Reticulum Lumen (GO:0033018): ASPH, CASQ1, CASQ2, HRC, TRDN
Barr Body (GO:0001740): H2AZ1, LRIF1, MACROH2A1, MACROH2A2, SMCHD1
X Chromosome (GO:0000805): H2AZ1, LRIF1, MACROH2A1, MACROH2A2, PCGF3, PCGF5, SMCHD1
Asymmetric, Glutamatergic, Excitatory Synapse (GO:0098985): NLGN1, NLGN3, NLGN4X, NLGN4Y, SHISA6, SHISA7
Smc5-Smc6 Complex (GO:0030915): EID3, NSMCE1, NSMCE2, NSMCE3, NSMCE4A, SMC5, SMC6
Smooth Endoplasmic Reticulum Membrane (GO:0030868): FTCD, HSD3B1, HSD3B2, STX17, TTYH1
TORC2 Complex (GO:0031932): MAPKAP1, MLST8, MTOR, PRR5, PRR5L, RICTOR, SESN2, TTI1
Signal Recognition Particle, Endoplasmic Reticulum Targeting (GO:0005786): SRP14, SRP19, SRP54, SRP68, SRP72, SRP9
